ZNF143 (zinc finger protein 143) (part 6 of 9)
Homo sapiens, GTRD 20.06

Method: at least one ChIP-seq meta-cluster of the factor in the promoter, -1000 to +100 bp from the transcription start site

Bound genes, continued:
ARMC8P1, SRP54, RFX3, A1BG, OR8A1, AC007566.1, NAA60, PLSCR4, CAPN1, PDE1C, RPS6KL1, MCUR1, BRK1, CYP2D8P, TMPOP2, MUTYH, NALF2, IRF5, NBN, GRHL1, PCDH1, ENSG00000249679, CREB3, ENSG00000226443, KAT6A,
FABP3, MIR4511, RN7SL82P, RNF222, TSG101, ENSG00000227072, ENSG00000219926, ZNF384, ELP4, RAC1, OR51B6, AL355497.2, TIMM22, RN7SL117P, COA3, MRFAP1L1, METTL17, RPF2, TNC, LPP, AC084398.2, EMC4, TFAM, AC106712.1, DEF6,
ENPP7, AC022392.1, SIRPA, ZCCHC10, IRAK4, CDC26, IL6-AS1, MRPS18C, DENND3-AS1, ENSG00000270558, AC099521.1, SLC30A1, DECR1, NTF4, MIR4493, VWFP1, MRE11, MIR4664, AC005823.1, DYNLT2B, ENSG00000256742, LINC00550, FSCN3, SCAANT1, ENSG00000231392,
MIR4639, ZNF790, PCOTH, ZHX2, PCBP3, ENSG00000213239, MKRN7P, ENSG00000259162, AC006111.2, AC008735.1, MYADM, LYRM4, ENSG00000237934, BCAR3, ENSG00000227486, ENSG00000260493, KLK2, PRXL2B, ADAM11, ENSG00000237897, FGF9, NTAN1, ARHGEF12, LDHB, ENSG00000232824,
ADAM23, UBC, WDR36, MEX3D, ABHD17A, CCNB1, TACO1, GFRA2, AC073094.1, SERF2, ENSG00000263884, SERPING1, ENSG00000226803, PIK3CD-AS2, TPST2P1, ENSG00000280435, LYPD6, PURB, HAUS3, IPMK, LINC01206, ENSG00000236352, ACAD8, EIF4ENIF1, KCNK13,
EPPIN, CCSER1, RBFOX2, LSM14A, CRLF1, ALDH1A2, LAPTM4B, REV3L, EIF2B4, ABCF1, STX4, CRTC2, P2RX1, TRIM11, ZNF433-AS1, ENSG00000279254, HEY1, ZP3, CPPED1, YBX2, VAV1, SUGCT, MICOS10, ENSG00000256514, AL445685.1,
NACA, LOC105369736, ENSG00000238344, ADGRE5, CES5A, ENSG00000227934, TCF19, RRP1, GRK7, UBAC2-AS1, EGFL7, ENSG00000260338, ENSG00000227513, LOC283038, VIM-AS1, KCNN1, MT-TC, CATSPERE, AC011498.1, FCHO1, SELENOI, C3orf52, MED27, EIF3E, PARP4,
HOXB5, TNS4, C22orf46P, ENSG00000215483, EVA1C, TIAL1, SMG1P5, CNPY3, LOC100421842, AL731577.1, SKIC2, TEX29, CAND2, ZG16B, C19orf47, WSB1, ENSG00000270764, IRAK3, AC007655.1, PHIP, BBLN, SACK1A, DIAPH1-AS1, FKBP4, NQO2-AS1,
BLTP3B, APMAP, GRK5, AC005304.1, CEP131, CCR3, ENSG00000237775, TSC22D3, UBE2A, FGD4, CREB3L2, MIR337, MT-TS2, PROX2, ZNF16, DEF8, ENSG00000238085, PARP16, B9D2, EIF4G3, INVS, TTC12-DT, LOC124900455, SNHG5, NPM1P30,
CDKN1B, MKRN1, UGT2B7, PEX6, CDPF1, STK4-DT, RMDN3, AL121578.3, ENSG00000260285, NUDCD3, PSMA6P3, ENSG00000250145, MSH4, AC010551.3, MAP2K1, AVPR1B-DT, TNRC6A, FAM86MP, PPIH, ENSG00000259929, RPL7AP60, ENSG00000279204, LSP1, LYRM7, CDCA7,
ENSG00000234279, AC103564.1, AC119677.1, ENSG00000264545, HSD52, CC2D2A, RPS2P29, AL357558.1, ZNF648, CYTH1, AC022509.4, NDUFS1, ENSG00000254441, MMP19, LOC101927468, CEP295, TMEM35A, RNA5SP179, BPIFB5P, LINC02749, ARHGEF33, HOXD1, LINC00847, LNCTAM34A, ZBTB44,
DDX27, ZNF655, ENSG00000280307, ZNF449, ENSG00000253415, AC104135.1, STIP1, DPP6, ENSG00000257275, GART, NBPF11, KIF27, EEF1A1P20, DR1, UGT3A2, RHOBTB3, CUZD1, SELPLG, CHRDL2, SNED1, PREX2, ENTR1, PROM1, PIERCE2, SCN3A,
ENSG00000228181, HSPG2, ENSG00000279353, NPFFR1, RN7SL429P, ENSG00000258595, ALDH1B1, MKLN1-AS, CABLES2, MRPL32, TNFRSF10D, MIR4525, CYP2U1, FHIP2B, ENSG00000267598, FAR2P4, SPMIP9, ENSG00000260281, CHCHD6, ENSG00000258924, DCAF8, CYBC1, FKTN, ENSG00000242759, AP003119.3,
ARL6IP1, ENSG00000235262, ZFP36L1, ENSG00000233937, UQCR11, RNU1-58P, AL512656.1, NTHL1, ACHE, AP003068.3, ENSG00000276179, SNORA27, GLIS3, GBP1P1, NDUFB2-AS1, IDH3G, FBXW11P1, NIFK-AS1, ROR1-AS1, LAMB1, DRC9, ITK, AL136099.1, AC118755.2, NAXE,
RN7SL336P, MBTPS2, ZNF235, PCDHGA2, TRIQK, ENSG00000232503, MIR3928, IGHD3-9, VPS37D, ENSG00000276514, VPS51, TMEM182, PKD1P6, AC126763.1, MIR574, TDP2, STON2, GATA6-AS1, LTA4H, ZBTB40, IFNGR2, ENSG00000188223, RGS10, ZNF564, ENSG00000223935,
M6PR, CEP192, ENSG00000225673, GOSR1, LZIC, MGAT5B, LINC00536, ENSG00000225221, NMS, MYO9B, PITPNA-AS1, MTHFD2, PRR3, ACBD3, ENSG00000224208, FBXO42, ATP10B, NECAP2, ERLIN2, SF3B2, PLEKHO1, LOC112268475, UBTF, AP001107.3, ESPNL,
TOP2A, BEX5, DMWD, UGDH-AS1, RIDAP1, PIM2, TUBG1, ARPC5L, ACSL6, RNVU1-32, AL662791.1, PRRG4, ENSG00000237864, ENSG00000227307, ENSG00000229334, ENSG00000271361, ATXN7, BHMT, ZNF7, RNF207, DDX49, PIK3CA-DT, KAZN, ENSG00000273961, CEBPB,
IFNAR1, ZNF888, LAMP1, AZIN2, ANGEL2, DPYSL2, TMEM129, RAD1, HAAO, NUDT21, LOC102724929, COL4A4, PAGE3, POLR3GL, AC007552.2, NXPH2, RFX7, NOL4, ABCB4, AL008718.2, USP10, ENSG00000282527, RNASE11, ACTMAP, NINL,
SCARA5, ENSG00000215447, RBL1, RNU7-159P, LINC01607, ENSG00000261423, TMEM140, MTERF1, FXYD2, DLG1, DNAJB6P8, HMOX1, GPR101, ENSG00000282682, DNAJB14, ENSG00000239719, FAM21EP, ENSG00000272384, RSPRY1, ENSG00000272933, ENSG00000283189, FLT4, ZNF713, WFDC10B, TNF,
LIF, DDX3P2, CHN1, ITSN1, OXSR1, ABHD8, PCAT19, PSTK, ENSG00000218803, AP1G2, ENSG00000212978, RPL36AP48, AC026469.1, AC106732.1, RIOX1, B4GAT1, PRECSIT, CCKBR, PCLAF, ENSG00000229766, DIO3, ACTG1P22, CALM1P1, LOC124902534, BPIFA4P,
FNDC5, ENSG00000279082, ZNF732, LINC02569, AC004160.1, FZD2, PDK3, DCLRE1A, ENSG00000227073, RGSL1, RPL18AP13, RAPGEF1, SNORA3A, FBLN1, MED28-DT, TRIM21, AC018511.1, KRT18P15, CDKN3, RND3, LINC01849, DESI2, SLC35H1, EIF3J-DT, ENSG00000260537,
ENSG00000205424, SHTN1, ENSG00000279742, CDC42, ELMOD1, SNORD118, TLCD2, ADRA2C, CDH10, ZNF451, PLRG1, PTPN3, RAB4A-AS1, GDPD4, EMSY, SLC7A4, ALDH3A2, CTHRC1, CORO2B, ENSG00000255045, AIPL1, ZMYM1, MIR567, ENSG00000184423, REDIC1,
ENSG00000237021, CTXN2, ENSG00000250437, AL117378.2, MIPEP, SCARNA16, CUTA, RPS23P5, CYP2F1, LYPD6B, PHLDA3, RBX1, SPSB4, LINC02369, CDC25B, LIF-AS1, METTL8, FIGNL1, HOMER3, ENSG00000239736, PIGS, LINC01502, ZBTB11-AS1, POLR1HASP, LINS1,
SGCB, PABIR2, ENSG00000233396, DPF1, NTN4, CHCHD5, IZUMO4, ENSG00000228829, CCNI, TMC5-AS1, ORC3, MYL7, FNBP4, AP001922.3, ENSG00000279086, POLR2C, FCMR, AC233992.3, IZUMO1, SIDT2, FAM217B, SYTL2, KLF11, AL031673.1, RAB22A,
AL691459.1, TENM4, PSD2-AS1, ZNF266, SLC7A15P, CCDC88C, ENSG00000230525, RPL41, USP51, YIPF3, RPL26L1-AS1, VLDLR-AS1, LZTS3, PPARD, ZNF627, CDK8, LMBRD2, ENSG00000278324, ENSG00000238061, COPS2, ENSG00000213713, XPNPEP3, ENSG00000272693, PNRC2, BRAP,
ZNF575, SDK1, OLFM2, RPL4, VWA8, RAB3A, ATXN7L3, PELP1, SNORD15A, SLC27A5, FOXG1, TPX2, RELL2, PRLR, INPP5K, ENSG00000229421, AL139246.5, DAGLA, IFI16, NOP53-AS1, GAK, AL596094.1, PRDM2, ADI1, MT-TL1,
CIB1, WAPL, SPHK1, ENSG00000257345, AC105935.1, RPL11, SACK1F, BMI1, MRPL57, REEP1, PRDM8, RNA5SP89, USP34, RBAKDN, BAG4, EEF1AKMT1, ZNF835, ENSG00000264772, ENSG00000266913, ENSG00000259687, MAMSTR, ENSG00000261420, LINC02870, KCNS3, DNHD1,
ABT1, AL356481.3, LINC-PINT, AC099676.1, LINC02920, MED9, CHTF8, SNORD58A, LINC00661, DOCK2, CALHM6, TRAF3, RLN2, ENSG00000232925, ZDHHC21, SHC2, LOC105372988, DGKG, RPS3AP26, AC008456.1, ENSG00000248574, MCTS2, RPA3, MMP14, LINC01551,
CREG1, POLR3D, ARF1, RAB11FIP3, FYTTD1, LOC93463, ANKRD13A, ENSG00000260255, ENSG00000227236, ADIPOR1, ENSG00000279774, RPL6P13, FAF2, STRADB, ENSG00000277583, CETN3-AS1, ZDBF2, ENSG00000248752, REST, DNAJC28, ENSG00000278852, ARHGEF37, ENSG00000245958, ERFL, NFIB,
SPMIP5, ENSG00000234518, ENSG00000230530, PPP1R12A, MISFA, LOC100419318, TAB2-AS1, TDRD12, ENSG00000231802, WASH5P, TYW2, MIR5684, FBL, STMP1, RCOR1, HECW1, UGT2A1, ZNF444, ENSG00000130201, ENSG00000272282, ENSG00000267611, WDR87BP, MRPS27, ZNF274, SSH3,
ENSG00000230840, RPS15P1, MAD2L1BP, ENSG00000181741, SCAPER, WWC2-AS2, HMCN2, ADRA1B, PRR25, POU2AF3, CCT2, CRYBG1, ZBTB4, TMEM177, BX072579.1, UBE2V1P4, AC006262.3, SLC8A3, ZNF84-DT, SUSD4, NEDD8, RPS15, RCCD1, PINX1, FZD1,
RNF223, CCDC97, GLMN, SIRPG, RN7SL465P, PODXL2, UBXN7, DDX19A, ENSG00000259300, QPCTL, MT-ND4L, C6orf47, CDH5, BAMBI, UCN, MIR148A, ANKRD19P, LOC100131553, PPP1R9A, ABCD3, LOC101927344, RNA5SP249, ANKRD40CL, AP5B1, ENSG00000223478,
GRPEL2, LCN15, ZNF467, IL40, TRNP1, RPL7AP56, PPA2, PEX19, SLC22A10, NKAIN3, MRPL19, IGHV7-27, MSANTD2P1, PRMT5, F2RL3, AC005789.1, PROSER3, LRCH2, AZGP1P1, LOC124903931, CDCA2, LOC124900400, COX6B1, ENSG00000250011, SYT16,
TTYH2, AC099398.1, OR52H2P, AC027279.2, ENSG00000230845, NGRN, SURF2, RPL6P28, RNU6-1243P, UNC50, ZNF236-DT, COL22A1, ENSG00000277966, CAMSAP1, PARP14, LINC00485, PPP1R12C, LOC124900339, SEC23IP, COASY, ENSG00000223946, PYROXD2, HNRNPA3, VWA3B, SLTM,
MAHAC, YBX3, FEM1C, ETNPPL, AFAP1L2, TAF5L, ENSG00000231856, ENSG00000271049, RNU7-27P, ENSG00000283198, CHAC2, ENSG00000275550, CDK1, AC078852.2, RNA5SP84, RN7SL735P, LMTK2, TOLLIP-DT, FTCD, GUCY1B1, ZNF74, PSMG3-AS1, ENSG00000232622, TAS2R39, BICDL2,
ENKD1, LY6E, WDR81, ENSG00000252839, CA5BP1, ATRX, NCOA5, GYG2P2, ZBTB43, RNVU1-28, RNF103, SNRPF-DT, STAT4-AS1, ZNF70, GLRX, GNG7, ANO4, ENSG00000227624, CSH2, DBNDD2, AC040169.3, CHRNA4, EPC1, RNF43, ARHGAP26,
B3GALT5, AC119403.1, AMPD3, NEK9, PLCD3, LINC01902, PLXND1, FRG1-DT, RNU7-160P, H3-3B, OTUD6A, ENSG00000179082, TMEM167A, TMEM186, ENSG00000257060, RNU4-57P, CCDC86, TBC1D4, CSGALNACT2-DT, FAM149A, KIF18A, ANKEF1, MIR4438, AC004754.1, STK32B,
ANKRD20A8P, LINC02210-CRHR1, ENSG00000258101, LDOC1, NCKIPSD, HIST1H3B, DDX51, POLR2M, PAXBP1-AS1, SNTG1, TEDC1, LINC02251, ATE1, RAB18, TBCD, ENSG00000248457, ENKUR, LNCATV, RXRG, LINC01923, SALL2, SRR, CS, UGP2, ENSG00000249738,
EP300-AS1, RNF39, SLC22A17, ENSG00000226944, PIGZ, ENSG00000243193, TLDC2, PRDX6, ENSG00000274259, ENSG00000272192, BBOF1, ZSWIM6, LINC02008, PEDS1-UBE2V1, LOC105379030, AC005785.1, ENSG00000235944, MTLN, DOCK4, NCOR1, ENSG00000255443, RNU1-108P, SLC48A1, CFAP20, IFT70A,
ENSG00000266188, STAT1, ANP32E, AC006947.1, F8, BABAM2, CYP4A44P, SMU1, RPL9P11, ENSG00000258072, CEP250, PCDHB5, ENSG00000268133, CES4A, POLR2J4, ENSG00000259459, ENSG00000248161, LGI1, PLXNC1, HAUS1, ENSG00000234688, XRCC2, SYT6, TLR6, AC011445.2,
AC019131.1, LINC01143, LOC400622, ENSG00000145075, RPL35A, C3orf70, DACT3-AS1, ZNF781, TRIML2, RPL23AP5, TMEM167B, TRAV5, BHLHA15, MRPL57P8, ENSG00000280354, EPHA5-AS1, CLINT1, SMNDC1, C19orf81, PPFIA4, TRAPPC2L, SSTR3, AC008982.2, ENSG00000279322, ARFGEF1,
MON1B, ENSG00000279127, ANKS3, AHCY, ENSG00000280431, BBS4, CFAP95-DT, PCID2, HDAC4-AS1, ANKAR, FTLP10, NFATC4, GAPLINC, AC009126.1, RUMY1, HSD17B11, KIRREL3, MIR194-2HG, MOG, TOP3A, GRIK3, AL391863.1, DDX6, ALKBH3, ENSG00000244649,
ENSG00000283619, ZNF318, ANKRD12, AC005837.4, MTND5P18, SEPTIN5, CPM, PWWP2B, TBC1D20, ENSG00000243479, MTMR9LP, SAP30L, FOXJ1, AFG3L2, NAPB, SBF1, PHF7, ZBED6, ENSG00000240058, LOC105372253, MYADML2, GALE, ENSG00000197991, PDCD5, SLC46A1,
YAP1, RBMS1, ITPKB, NEO1, ENSG00000253330, SEC24B, ENSG00000252409, PLEKHM1, SNRPB, CPLANE1, CISH, MON2-AS1, AP003068.1, LINC02800, LOC124904048, FLT3LG, ENSG00000229862, ETNK2, RN7SL493P, ANXA4, AGBL2, ENSG00000267352, PRR14, ENSG00000235822, NBPF9,
AC092119.2, G6PC2, RNF166, ITFG2-AS1, OR7A1P, TTYH1, LIMK2, GCLC-AS1, ENSG00000258674, HADH, FENDRR, CALCOCO2, ENSG00000239500, ENSG00000255050, RN7SL602P, KAZALD1-DT, JKAMP, COA4, DAAM1, EPHA5, HPDL, ENSG00000224647, ENSG00000272714, BSX, CIAO2B,
NDUFV1-DT, LIPT1, ENSG00000269388, SIGLEC6, TERF2, F13A1, TRAJ5, DBI, SLC47A2, ZKSCAN1, ENSG00000220949, PPBPP2, AMMECR1L, C17orf67, DNAJB3, ENSG00000231933, H2AC8, AC242842.1, AL160408.3, AC008738.1, CTNNAL1, MAP7, LCE3A, ENSG00000258568, ENSG00000243930,
ADCY4, ZNF749, LRSAM1, ENSG00000243024, CDCA3, ENSG00000260093, ENSG00000231920, TNPO1P1, TAF15, ENSG00000255921, KALRN, CCS, SLC25A4, ENSG00000279677, LSM1, AL109945.1, IL1R2, ERC1, TFDP2, ENSG00000213204, AC008738.7, S100A11, STK11IP, PPP3CC, ENSG00000224110,
SCAF11, TOX3, SLC25A42, AL583722.1, ENSG00000283270, PRP4K, INTS6L-AS1, DOK3, ENSG00000251003, NFE2L1, RPS15AP18, LOC100419928, PCDHB6, CD247, ZEB1, NOMO1, CACUL1, ENSG00000223508, ASNS, FBLN7, LRRFIP1, KIAA1217, ENSG00000164393, OTOS, PIGU,
AC125611.3, REEP4, UNC5B-AS1, AC073263.1, WDR17, FBXW8, CRTAM, CLNS1A, SLC25A5-AS1, LMX1B, CDK5RAP3, SLC66A2, ENSG00000240050, ADPGK-AS1, ENSG00000248349, SLC23A1, HCCS-DT, SENP3, ENSG00000261761, GJB4, IDE, AC010761.2, TMEM221, AC007679.1, RTRAF,
ATOSB, SPRYD7, ENSG00000227907, ZNF503-AS1, AL352984.1, COL18A1-AS1, ENSG00000279181, UNKL, CYB5D1, LINC01646, AC087292.1, SNORA26, LINC01011, THOC1, H1-4, RASAL2, EPHB2, TRIM56, ZUP1, ENSG00000258581, SEC24C, TTC12, ACLY, RAB20, VIP,
ENSG00000223559, SIAH1, WDR77, TPP2, ALG1L9P, SOCS3, AP003717.1, AC246787.2, LOC124900193, LOC105369728, LOC391741, CASC18, GPD1, MIR6509, IP6K2, DENR, ZNF251, SLC2A1, UQCC5, SLC7A2-IT1, RBM43, MLPH, ENSG00000256030, INPP5J, AL645941.1,
MOGAT3, FYB1, QNG1, ZCWPW2, AL162231.2, CZIB, FRK, NUDT16-DT, ENSG00000231513, MSC-AS1, ENSG00000259900, EPS8L1, ACTN1-DT, ENSG00000283342, LBHD1, AL162311.3, SRRM2, RPL17P46, LRIG2-DT, AC007601.2, AC112907.3, ICAM1, ACAP1, C2orf68, MIATNB,
KHNYN, LINC02280, KCNS2, AL360181.4, AC004837.3, TUT1, MED17, H2AC20, ENSG00000237130, EVX1-AS, PMS2CL, ATF1, ENSG00000279378, AK9, ENSG00000263551, ZNF596, RPS12P15, PRUNE2, ENSG00000273167, ATF4, MFHAS1, SLC38A8, MT-ND6, AQP1, ENSG00000227271,
CD164L2, KIF13B, NEIL2, SLC20A2, HSPA1B, PALM2, RPS17P13, NDUFV2-AS1, ZNF56P, DUX4L18, AL023653.1, SEC14L2, CRACD, LINC02679, BTBD6, KLF2-DT, FAM20A, CD82-AS1, CWF19L1, TYRO3, AGO1, HNF1A, RPL7P60, CCDC81, ENSG00000235911,
HNRNPUL2-BSCL2, PAPOLA, PIEZO2, DOCK9, AL445190.1, CTNNB1, VPS54, HPX, DBP, WDR83OS, MIR4453HG, MAP3K20, RPS12P13, SNORD115-13, HEXA, NUDCD1, PHF6, AGK-DT, ENSG00000279942, RPS6P21, ENSG00000230501, MIR3907, UCA1, LINC01913, MIR3671,
TM9SF1, RN7SL664P, JMJD6, HDAC10, TMEM45B, KIN, TXNRD1, IL20, ENSG00000253720, STX8, LRFN1, AC068993.2, RNFT1-DT, C6orf62, BZW1-AS1, TARDBP, HOXA5, CFAP68, CRNKL1, ARIH2OS, NTN1, ENSG00000239944, OR2F2, FGF1, AL034428.1,
ABCA5, AC008507.2, SNX4, AC117473.1, ENSG00000237436, MYL6B-AS1, TMEM265, STARD7, ENSG00000249943, LINC01703, ODAD4, LINC01482, ENSG00000236200, CCDC174, GOLGA6A, SYS1, MIR378E, CKAP5, JAKMIP1, CAPG, PHLDB2, DMKN, ENSG00000277748, TRAV39, TIAM2,
ENSG00000233098, ELF1, SEMA5A, DEFB132, ENSG00000267321, MINDY2-DT, IL1RAPL2, SLC35D2, KCNK4, PSG4, BTBD8, TNRC6B, A1BG-AS1, AL132801.1, ENSG00000272162, FERMT2, FUS, ASB16-AS1, KCNN4, FAN1, KIF5B, LYSMD1, IRF2-DT, CAPN7, RN7SL301P,
SIRT6, CCDC138, UBE2D4, MRPL44, PICART1, QTRT2, NHLRC2, RIT1, CCDC42, POFUT2, EDDM13, LITATS1, SKP1, LRRIQ1, RNA5SP485, NAP1L5P1, POLK, ENSG00000220515, ENSG00000267858, RALGAPB, LOC100128939, SMIM35, ZNF865, RNU1-76P, LINC01291,
LRRC27, MMP15, SLC1A4, FAM111A, ZNF578, GOLGA1, AMBP, SLCO4A1-AS1, DNAH14, RNA5SP180, PLA2G4C-AS1, EML2, CETN2, PIK3R3, TSLP, AL138762.1, ZMYND15, ENSG00000223635, GNPTAB, JMJD8, RHOBTB2-AS1, MVP, KIAA0930, MIRLET7IHG, AL049796.1,
LINC01609, RTBDN, NKX2-5, ZCCHC17, TSPAN19, C11orf65, LINC00685, CCDC192, C3orf49, SNORD38B, CNNM4, SPEG, PLBD1, ZNF875, RCN2, LOC100421364, C3orf80, B3GAT1-DT, ENSG00000248930, ENSG00000279781, ENSG00000180867, CARHSP1-DT, OLFML3, AKNAD1, C19orf12,
CNGA3, ENSG00000276685, MAP7-AS1, ARAP1-AS2, ENSG00000278977, HBEGF, KIFC3, TMEM191C, PCDH9, DCT, DLGAP4, TATDN3, ENSG00000270889, ASF1A, PRMT6, GORASP1, ENSG00000276185, MERTK, HNRNPA0, TTF1, AL162431.1, AL451049.1, BEGAIN, ENSG00000261832, ARHGAP29-AS1,
COX17, CORO1B, FAM219B, PLAUR, NUDT15, C3orf18, GLRA3, ENSG00000251583, WDHD1, FAM234B, ENSG00000267874, MAP1LC3B, PCDHGA1, FNTB, CRTC3, LINC01107, FCHO2, AC027601.3, RNU6-243P, AP2A2, DDX18P3, ROCK1, LOC643307, APPL2, DLL3,
MPP1, GATA2, ENSG00000254010, SV2B, ZNF263, TDRP, MIR7-3HG, SMIM23, DENND5B-AS1, CST13P, CDIN1, PIANP, MLH1, ENSG00000254037, CNOT12, ENSG00000176268, RNU2-45P, NDUFV3, ENSG00000253434, ENSG00000258017, TMEM107, TFEB, CENPA, LOC401957, MT-RNR2,
CADM1, TGS1, MOK, ENSG00000225510, ENSG00000278948, KIAA2013, RN7SKP10, ARV1, AC022098.4, KIF21B, ZNF3, ENSG00000279362, DPPA3P7, CLMN, AC121761.2, TNFRSF25, SEC14L5, RPL23AP8, EPN2, MIR325HG, TATDN2, SLC4A9, AC018511.2, ENSG00000253144, HMGCS1,
CCNL2, NFX1, MIR4515, DPYD, ENSG00000279227, SLC1A6, MCRIP2, AC011352.1, TMEM138, CEP104, GRINA, ENSG00000255136, GAMT, TARS1, AP001267.1, FUOM, DERL3, SPRING1, IPO9-AS1, FAM13B, GNAL, CNGA1, TRIM31, ADGRL1-AS1, FARP2,
AC007563.2, MYH9-DT, AL121988.1, STYK1, TM4SF5, GINM1, HOXC5, RPS27A, ENSG00000215464, UBE2Q2, ENSG00000258077, AC079336.3, LOC101928682, RNA5SP196, SNRK, EXO1, TFCP2L1, Z82244.2, EPHA3, ANKRD36B, TMEM216, C1orf50, LINC01089, AC104463.1, ANKRD54,
PTEN, GDPD3, PRSS23, NCMAP, DMTN, NPC2, AGPAT4-IT1, RNF144A, SLC2A6, AC018926.2, NAA25, ZNF616, CTBP2P7, TMEM79, RNU6-689P, DCP1B, LINC00624, RNU1-23P, AC008083.4, CRMP1, CGB1, ENSG00000226952, AC027801.3, SCMH1, PTPRK,
LINC01820, KBTBD11, STIM1-AS1, ZBED11, ENSG00000283023, ENSG00000259854, MMEL1, ZNF768, ASPNAT, ENSG00000205361, RNA5SP195, PFDN2, SERPINB5, AP000944.1, ARHGAP22, TNFRSF10C, HTATIP2, ZNF28, LOC124900559, IAH1, IGHVII-44-2, GFER, NEBL, PLEKHD1, IKZF2,
MAP4K4, TLCD3B, C11orf58, ENSG00000226193, LINC01874, ZNF670-ZNF695, RANBP3-DT, UTP25, SFPQ, ENSG00000233720, ENSG00000227118, RNU2-2, TRAPPC6B, STAT5A, FKBP11, SRM, AARS2, ZIC1, LOC101928796, PCCB, TOP6BL, LOC100421074, CREBL2, ENSG00000267322, AC012467.1,
NDUFA13, MRPS35, ENSG00000232022, AC134312.6, C11orf98, AASS, CDKL2, SNW1, POLB, MIDEAS, NREP, FKBP10, CRYZL1, CA10, ZNF347, ENSG00000272525, MIR548AL, GXYLT1, EIF2S1, ADPRS, CFAP36, ENSG00000280311, ENSG00000255093, GABRR1, RNU6-323P,
CBFB, DMBX1, AL589990.1, ACVR1, POU2F3, ITGAV, MTUS2, SYDE2, TMCO1, ENSG00000248334, RCC1L, KRTAP19-5, TRAV41, ATF6-DT, ENSG00000275328, NR1I2, ZNF440, ENSG00000272269, ZGLP1, ZNF408, C1orf122, RN7SL209P, RAB1B, KCNG3, TANK,
COX15, LOC124902923, RPL15P9, THOC2, LINC02524, ENSG00000267325, OGDHL, LENG8, TBC1D13, VSTM2A, ERBB3, GOSR2, LZTFL1, TEKT1, CCDC51, EBAG9P1, TRBJ1-1, CSNK2B, ARHGAP31-AS1, SNORD104, ENSG00000268186, CSPP1, ENSG00000235084, ENSG00000263585, ACOXL,
MAP3K4, PLS1, LOC105375268, RNU6-841P, VAX2, MRAS, ENSG00000253552, TRHR, AC092800.1, LOC124901220, PRKAR1B-AS2, ZNF710, BLVRA, LOC101929536, KDM2A, MYO5B, ATXN7L1, ENSG00000266969, MADCAM1, SSR1, KATNB1, PRKACA, LINC02984, ATXN7L3-AS1, DRC7,
ENSG00000283176, MBD3, IGFBP6, TRPC1, TCEAL1, LRFN5, SNORD13, B3GLCT, CPEB3, TSSC2, CRACDL, NFKBID, AC025442.1, EFHC1, SNCAIP-AS3, PLAC9P1, LOC101927702, GPR108, CWF19L2, MIR324, SUCLA2, SLC8A1, DCUN1D1, ENSG00000248145, XAB2,
ENSG00000260565, LINC01535, ENSG00000235280, AL121772.2, MIR4277, ZNF567, PAQR5-DT, ENSG00000238138, LGALS3BP, ENSG00000260420, ADAMTS9, HDLBP, RNLS, ENSG00000248591, PICALM, AL138966.2, AL136131.2, AC008608.2, TUBB8P11, SPICP5, H2AC12, KRABD4, URI1, CAP1, PRKCZ-DT,
SEMA3G, ENSG00000217950, AC005288.1, UNC45A, ENSG00000258626, GATAD2A, CPQ, AHSG, TRPM2, AL512357.1, CHML, ENSG00000270761, COPS7A, SNORA71D, AL137246.2, ZNF818P, AC004832.4, PIK3R1, SNORA70J, ENSG00000273340, ENSG00000214646, CUTALP, EXTL3-AS1, ZNF699, ENSG00000267278,
FAM168A, SGTA, AL356019.1, MISP, AC010139.1, BORCS5, GPSM3, SBDS, CNGB1, TSPYL5, CCT8, ZSCAN1, COCH, EIF1, RBBP9, NAA15, RPS27P5, ITGB2-AS1, LOC107986749, GLYATL1-AS1, TRPC7, ENSG00000254223, KLF7, LINC03152, MAN1B1-DT,
TCAF1, FBLIM1, CCDC77, ENSG00000223528, CEP85L, VRK1, CALB1, CDK11A, ENSG00000279748, ENSG00000225850, MIR5100, HDDC3, CHST11, MRPS30, ENSG00000250508, FRAT2, MIR4497, TRIM2, CYB561A3, ENSG00000274500, CPNE3, BARD1, LRP11-AS1, CTDSPL, LDLR,
ZNG1B, TMEM237, LOC100505942, SLC25A12, ENSG00000276805, XKR4-AS1, FANCG, CASC16, ENSG00000214297, PRR29-AS1, ENSG00000256500, MAPK3, H4C8, HCN3, RPL35AP30, CLIP3, LOC124901405, ENSG00000227110, TBC1D8-AS1, ENSG00000228283, FALEC, DHX34, ZNF324, PTP4A3, LOC124900333,
PPWD1, STK3, LINC01567, MIR3148, ARK2N, SCARNA2, ENSG00000264066, HIGD2A, AP001160.2, MIR889, AC008543.5, MFN2, LOC105372435, KAT6B, ENSG00000272692, THBD, TASP1, ENSG00000232406, DMGDH, PRR11, HDAC3, MFSD12, COL11A2P1, APOM, AC020978.4,
CHMP6, AC064801.1, NTRK2, KRT12, DRC11L, SEC22B, ENSG00000230612, ARHGEF39, ENSG00000282836, NUDT2, RPLP0P11, RNU2-63P, MTFR1L, SCRT1, PRKCQ, GINS1, TMEM229B, ENSG00000230084, MED20, RAPGEF3, PDHA1, GNPDA2, TAS2R18P, ENSG00000248613, LOC124904634,
GLDC, SKA2, LGALS8-AS1, IPO9, EXOSC10, JMJD4, SNHG31, ENSG00000251112, MRPS21, LNP1, CLYBL, MEGF8, SNX30-DT, CCDC106, LPCAT3, POLR2F, WEE2-AS1, MBOAT1, ROPN1L, AMFR, PTPN5, ZNF570, LINC00652, SUPT16HP1, ZNF611,
TMEM145, SYNGAP1, ITLN2, ENSG00000280233, LOC107985792, ENSG00000258728, RAG1, CASZ1, SENP8, PTOV1, RBM45, INTS15, AC027279.1, RSAD2, GFM2, BHMT2, SHOX2, AKR1B1P1, AL135934.1, CTB-30L5.1, TCEAL4, CRY2, COL6A1, ESPN, NCS1,
ENSG00000239332, ISCA1, ZSCAN2, ENSG00000280359, FMN2, CD81, PLK5, PIP5K1B, DROSHA, ZNF695, FAM13A, ENSG00000260173, RTL8C, ATXN2L, ENSG00000262302, DVL2, HLA-DMA, ATP2A1-AS1, ANG, TMPPE, SNX30, SLC37A4, ENSG00000225253, EIF2B2, ECHDC2,
ATF7, EXOG, SLAMF7, RNU4-2, AL133342.1, ENSG00000223679, UBAC1, NEU1, LOC124905092, FXR2, MIR3189, PVALB, RPAP3, HOXC-AS2, RTCA, ENSG00000279767, PPARG, PPM1K, SUMO2P16, PEPD, SLC35F3, APAF1, RTKN2, PRDX5, PTOV1-AS1,
RNU6-272P, ACSS2, AC018521.6, MIR9-1HG, ENSG00000274934, ENSG00000219930, ENSG00000277524, FCGRT, NMD3, ELL3, CEP55, ANAPC16, ARHGAP19, IGLV6-57, EGLN3, HSPE1, CCL24, KIAA0319, PDIK1L, ENSG00000277496, CXCL14, SLC39A9, NUBP1, EFNA4-EFNA3, ENSG00000260101,
GDPGP1, GPS1, TYROBP, DIMT1, DDA1, ENSG00000236153, ENSG00000230526, PPP4R2P4, ZNF703, RIMBP2, TRGV5P, LYPLAL1, XDH, SHB, EHD4-AS1, RTN4IP1, TRBV24-1, MRPL53, GLIPR1L2, LINC02453, RNA5SP139, NXPH1, AL080317.1, FBXO48, ENOPH1,
AIMP1, ENSG00000279367, ENSG00000257390, DCAF4, NRBP2, PRMT9, KRT19P2, MIR375, AF015720.1, ENSG00000229836, ZSCAN21, EP300, PDGFC, MAP3K10, MIR106B, SRF, AGAP1-IT1, ZNF37BP, AC006511.4, APP, MT-ND3, CPAMD8, SMPD4, LOC646012, ACP1,
AC024575.1, EGR2, ZNF890P, MIR31, RNU6-144P, OTOA, CNIH2, SMIM7, EMG1-1, BCL9L, KEAP1, CRPPA-AS1, RN7SL868P, PLA2G15, AC108134.2, IL17RA, SYVN1, FBXL14, MTHFSD, CLCN6, BICD1, ENSG00000271414, AVPR2, PDCD11, ENSG00000231715,
ENSG00000203441, FBXO22, AC022081.1, AC087235.2, SPTLC3, CPLX3, ENSG00000241641, SERPINB6, SAMSN1, EFCAB5, LINC01694, ZNHIT1, AC132872.2, ECSIT, S100Z, ENSG00000235108, RAD21, AL357127.1, RNF25, ZNF273, ENSG00000267084, SEPTIN7P8, TTC3-AS1, GSAP, AC011352.3,
LOC105372295, PCBP2, DNAH17, FUT8, ENSG00000233542, RPL23AP36, ENSG00000258086, CCDC39-AS1, CCRL2, DYNLL1P6, ENTPD2, TRBV5-6, AC092119.3, TTC4, A4GALT, LINC01366, F3, NCALD, HCLS1, AL162412.1, LINC03050, ENSG00000274547, GEMIN5, B9D1, SLC25A10,
VASH2, CXCR4, PBRM1, TMEM150C, AC005696.2, MAP3K14, TAF1, MORF4L2, CDH18, ENSG00000256108, ENSG00000238166, TMEM87B, GSTT4, AC073487.1, BANK1, RNU6ATAC11P, SLC14A2, ENSG00000282327, MLNR, ZNF2, COLEC11, TWSG1, KRT5, C17orf58, LMO4,
DENND4A, FGFRL1, ENSG00000234692, FAM230H, ENSG00000278966, USP45, ACTR3, OR7E14P, NOC3L, ENSG00000238013, MIR5689HG, RASAL3, DELE1, MGMT, PIP5KL1, MIF4GD-DT, ENSG00000272086, TPRX1, SNCG, HTR3A, DHX40, ACAT2, ENSG00000125514, PGCKA1, RNF146,
NUF2, ARIH1, ZBTB37, IKBKB, UQCC2, MARCKSL1, LOC101928335, CHPT1, PSG11, YPEL3-DT, RASSF5, VAMP1, ROCK1P1, ENSG00000280017, ZNF350, MIR141, ZFP69B, NHERF2, ENSG00000250771, UBA7, ZBTB38, OTUD4, ZNF397, SUCLA2-AS1, LINC00629,
FAM177B, ENSG00000232118, TSN, SLC37A1, OIP5-AS1, ZNF480, ACRBP, NGEF, ALG1, CSTB, TUFT1, ENSG00000274114, ADAMTS7P3, AC013451.2, KRT86, ENSG00000235819, AARSD1, TUBB8, ENSG00000247317, MINDY3, TRBV20OR9-2, LINC02192, AP000943.1, EDIL3, DCBLD2,
RNU1-77P, AMZ2P1, HNRNPMP1, MICOS13, FBXO16, TRUB2, ENSG00000260602, LOC105372747, WASHC5, WDR43, ASTL, AC092117.1, PCDHGA10, BYSL, RNA5SP240, ENSG00000200966, ENSG00000243766, SNX9-AS1, TEX54, TAX1BP1, LOHAN2, DDX24, FLVCR1, HIBADH, AL132857.1,
AC005540.1, FCN3, PINK1, NSMAF, CFAP77, TRAPPC13, ENSG00000216621, RTKN, DDX52, DNAH3, AC009320.1, RNU6-949P, MIR6868, PEX5, LINC00841, SUSD1, CLEC2D, CCDC171, AC093496.1, PTGES3L, SLFN12L, ENSG00000234647, LCMT2, PRKAR2A, TRPV2,
MIR200C, IFITM4P, FOXO1, MT-TL2, OCIAD1, HDAC9, ENSG00000238221, SURF6, ENSG00000276048, AC010198.1, SAYSD1, ENSG00000255057, RAD52, MIR93, CPT1B, GNAI3, ENSG00000250629, CKS1B, BCL7A, AL355112.1, LOC105376892, NDUFA9, CHD3, PIK3C2B, HPCA,
ENSG00000231086, ABHD14A, PLPP3, ENSG00000254333, ENSG00000263293, ENSG00000279300, MTND5P11, ENSG00000260170, MLEC, WASL-DT, AFDN, PAK5, TMEM106B, RAB36, OR2T33, TMTC2, PSMC6, POLD1, ENSG00000267147, SIGLEC8, LINC02476, CUTC, RBM24, L2HGDH, ENSG00000174495,
FCRL3-AS1, SNX11, AC011747.2, RIMS4, AC005901.1, HSPA1L, FAM86FP, LINC02908, IGFL2, MIR5583-1, ENSG00000255267, WNT1, HTR6, GLI4, RNU6-180P, RN7SL681P, COPG1, ENSG00000224988, GABRA3, TRABD-AS1, INPP5B, ADSS1, NCK2, CCDC66, AL357314.1,
ENSG00000229473, H3C10, NEURL1, SAPCD2, PLAC8, WDSUB1, PIN1-DT, OR10T1P, CES2, OLMALINC, EGFL8, HEIH, KRT33B, ZBTB21, CRYZ, COPS3, MRPL3, UNC13B, AC005614.1, ENSG00000255546, C19orf25, PSMD14, NOAZFP, DVL3, FBRSL1,
ALG9, ENSG00000244619, SEPTIN10, ERG28, ENSG00000241499, ENSG00000260669, ENSG00000271099, PPIP5K2, RNU5F-3P, TGFBI, ENSG00000283366, LYST, ANKH, BCL2L11, PRMT3, AKAP3, ARPC5, ILF3-DT, ENSG00000236953, TBC1D25, COA8, AC015845.2, ENSG00000269954, ENSG00000064489, IFT81,
LINC02747, ENSG00000256221, ICOS, SLC37A3, SLC5A11, LOC124901526, MINDY4, LOC105370103, MNMIP1, LRRD1, SUOX, ENSG00000278893, YY1, SMIM10L2A, PACS1, ENSG00000253111, TMEM201, NR2F1-AS1, IGHA2, ABHD17C, SMARCAD1-DT, CELA3A, TTC27, PAIP1, GOLPH3L,
C1D, PLG, ACTR2, SLC2A10, RNU6-193P, ENSG00000234689, STEAP2-AS1, FUCA1, MIR323B, ZNF784, ZNF367, PVRIG, MGC16275, COL13A1, TLCD3A, RBM38, DRC2, AC091917.1, ENSG00000253865, PLAC9, STAT5B, UQCRB, RHPN1, PDK2, MAGEF1,
BEST3, PDSS2, ZNF664, KCTD16, KRT72, LOC124900246, NR4A2, ENSG00000152926, CDK5RAP2, ENSG00000256283, PARVG, ENSG00000271741, SLC15A1, PTBP2, SLC34A1, ZBTB8B, DEPDC5, GORASP2, FSIP1, CREB1, ERICH6, ENSG00000213888, TRPC6P5, COPS9, JADE2,
EGILA, RTEL1, TST, ZNF445, LINC01664, RBM3, SMS, ARHGAP11B-DT, RTN3, AC012307.1, ARL14EP, AC098934.4, RASSF3, AKR1D1, RPL21P25, OXCT1, NUDT1, B3GALNT2, ENSG00000272752, WWP1, CCDC85C, RNU6-118P, RAB3IL1, CTCF, ENSG00000272994,
VANGL2, AC009570.1, CRHR2, ENSG00000280041, CHSY1, VANGL1, INO80E, CERS5, KRTAP1-1, AC090164.3, PPP3CB, ENSG00000227295, BACH2, DSE, PPP1R3B, SLC25A48-AS1, CAPN5, PLD6, SIRT7, NCEH1, ENSG00000258485, AC137630.3, ZNF414, FBXW7, UPF1,
ENSG00000279089, FXYD5, RNU7-136P, LINC02963, ENSG00000198211, PDLIM1, RN7SKP39, STRIP1, AP000781.1, FAM114A2, DANCR, PLPPR3, MDH1B, GTF2F1, AC027290.1, RRN3P1, CDHR4, ENSG00000253923, ABI3, PTGER4, DPY19L2P2, SLC25A29, H2AC17, NHSL1, FAM181A
